SSTR3
Homo sapiens, miEAA, miRTarBase mature

microRNAs (39):
- hsa-miR-1915-3p
- hsa-miR-328-5p
- hsa-miR-3667-3p
- hsa-miR-3918
- hsa-miR-3926
- hsa-miR-4287
- hsa-miR-4493
- hsa-miR-4535
- hsa-miR-4685-3p
- hsa-miR-4685-5p
- hsa-miR-4690-3p
- hsa-miR-4691-5p
- hsa-miR-4726-3p
- hsa-miR-4753-5p
- hsa-miR-4761-3p
- hsa-miR-4776-5p
- hsa-miR-4780
- hsa-miR-5685
- hsa-miR-623
- hsa-miR-6512-3p
- hsa-miR-6720-5p
- hsa-miR-6734-3p
- hsa-miR-6749-3p
- hsa-miR-6749-5p
- hsa-miR-6756-3p
- hsa-miR-6762-5p
- hsa-miR-6764-5p
- hsa-miR-6780b-3p
- hsa-miR-6781-5p
- hsa-miR-6792-3p
- hsa-miR-6798-5p
- hsa-miR-6837-5p
- hsa-miR-6840-3p
- hsa-miR-6845-5p
- hsa-miR-6849-3p
- hsa-miR-6854-5p
- hsa-miR-6885-5p
- hsa-miR-711
- hsa-miR-766-3p
